microRNA set: AC051649.16
Species: Homo sapiens
Database: miEAA, NPInter mature

microRNAs (6):
hsa-miR-212-5p, hsa-miR-29a-5p, hsa-miR-29b-2-5p, hsa-miR-3184-3p, hsa-miR-338-3p, hsa-miR-423-5p
